Cer(d18:0/16:0)
Homo sapiens, Harmonizome dataset HMDB Metabolites of Enzymes

Link: http://www.hmdb.ca/metabolites/HMDB11760
Set type: metabolite
Association: protein-metabolite associations by manual literature curation
Measurement: association by literature curation

Genes (64):
CERK, ASAH2, GBA1, SMPD4, B3GNT5, PIGP, LBP, ACER2, PIGN, PIGL, CD1B, CPTP, PIGU, UGT8, PIGW, SMPD1, GALC, PIGS, PIGV, SMPD2, SMPD3, SPHK1, ASAH2B, GLTPD2, PIGZ,
PIGM, PLEKHA8, B3GALT5, PIGO, GBA2, PIGG, PIGC, CERS5, ASAH1, SGPL1, ACER1, PLEKHA8P1, PIGT, SGMS1, CD1D, GLTP, GM2A, CD1A, CERS1, NSMAF, PIGB, CD1C, PIGY, PIGH, GBGT1,
PIGA, CERT1, UGCG, KLRB1, PIGQ, PIGX, ENPP7, NPC2, GPAA1, PIGK, ABCA7, PIGF, CD1E, SGMS2
